# PAR1-mediated thrombin signaling events

Organism: Homo sapiens
Source: Harmonizome dataset PID Pathways
Set type: pathway
Association: protein-pathway associations from curated pathways
Measurement: association by literature curation

Genes (42):
AKAP13, ARHGDIA, ARHGEF1, ARRB1, DNM1, DNM2, F2, F2R, F2RL2, GNA11, GNA12, GNA13, GNA14, GNA15, GNAI1, GNAI2, GNAI3, GNAO1, GNAQ, GNAZ, GNB1, GNG2, GRK3, MYL2, NOS3,
PIK3CA, PIK3R1, PKN1, PLCB1, PLCB2, PLCB3, PRKCA, PRKCD, PRKCG, RHOA, ROCK1, ROCK2, SNX1, SNX2, TRPC6, VASP, ZYX

Link: http://public.ndexbio.org/#/network/be5084c0-6194-11e5-8ac5-06603eb7f303
